Compound: ICG-001
Species: Homo sapiens
Database: Probes & Drugs

Targets (6):
- BCL9 (BCL9 transcription coactivator): cellular pActivity 4.61
- CLPP (caseinolytic mitochondrial matrix peptidase proteolytic subunit): biochemical pActivity 5.15
- CREBBP (CREB binding lysine acetyltransferase): biochemical pActivity 5.52
- CTNNB1 (catenin beta 1): biochemical pActivity 5.52
- TCF4 (transcription factor 4): biochemical pActivity 5.52; cellular pActivity 5.36
- TCF7 (transcription factor 7): biochemical pActivity 5.52
